# Lymphoid Cell Undefined Human

Organism: Homo sapiens
Source: Enrichr library CellMarker 2024
Set type: marker genes of a cell type
Resource: http://bio-bigdata.hrbmu.edu.cn/CellMarker/

Genes (39):
- CCR4 (C-C motif chemokine receptor 4)
- CCR6 (C-C motif chemokine receptor 6)
- CD160 (CD160 molecule)
- CD244 (CD244 molecule)
- CD27 (CD27 molecule)
- CD34 (CD34 molecule)
- CD38 (CD38 molecule)
- CD4 (CD4 molecule)
- CD68 (CD68 molecule)
- CD69 (CD69 molecule)
- CD7 (CD7 molecule)
- CD81 (CD81 molecule)
- CD8A (CD8 subunit alpha)
- CXCR3 (C-X-C motif chemokine receptor 3)
- FASLG (Fas ligand)
- FCGR3A (Fc gamma receptor IIIa)
- FLT3 (fms related receptor tyrosine kinase 3)
- IL12RB1 (interleukin 12 receptor subunit beta 1)
- IL17RA (interleukin 17 receptor A)
- IL18R1 (interleukin 18 receptor 1)
- IL2RB (interleukin 2 receptor subunit beta)
- IL7R (interleukin 7 receptor)
- ITGAE (integrin subunit alpha E)
- KIT (KIT proto-oncogene, receptor tyrosine kinase)
- KLRB1 (killer cell lectin like receptor B1)
- KLRD1 (killer cell lectin like receptor D1)
- KLRG1 (killer cell lectin like receptor G1)
- KLRK1 (killer cell lectin like receptor K1)
- LY9 (lymphocyte antigen 9)
- MME (membrane metalloendopeptidase)
- NCAM1 (neural cell adhesion molecule 1)
- NCR1 (natural cytotoxicity triggering receptor 1)
- NCR2 (natural cytotoxicity triggering receptor 2)
- NCR3 (natural cytotoxicity triggering receptor 3)
- PPP1R9B (protein phosphatase 1 regulatory subunit 9B)
- PTPRC (protein tyrosine phosphatase receptor type C)
- SELL (selectin L)
- SLAMF7 (SLAM family member 7)
- ZAP70 (zeta chain of T cell receptor associated protein kinase 70)
